Organism: Drosophila melanogaster
Source: FlyBase phenotype annotations (phenotypic class, or the anatomical structure affected)

Genes whose perturbation gives this phenotype (4):
- Fas3 (Fasciclin 3): Fas3<Mhc.PC> PMID:9374410; Fas3<E25> PMID:9374410
- numb (numb): numb<1> PMID:8426233
- rho (rhomboid): rho<5> PMID:8426233
- Tig (Tiggrin): Tig<x> PMID:9521906

Phenotype: muscle cell of abdominal 3 ventral longitudinal muscle 4
Any muscle cell (FBbt:00005074) that is part of some abdominal 3 ventral longitudinal muscle 4 (FBbt:00058574).
Identifier: FBbt:00000760
Synonyms: A3 VL4 cell
Parent terms: is a muscle cell of A1-7 ventral longitudinal muscle 4; is a abdominal 3 ventral longitudinal muscle cell; part of abdominal 3 ventral longitudinal muscle 4
